# ETK-1

Organism: Homo sapiens
Source: Harmonizome dataset GDSC Cell Line Gene Expression Profiles
Set type: cell line
Association: gene-cell line associations by differential expression of gene across cell lines
Measurement: gene expression by microarray

High expression (86):
TRIM17 LETM1 NELFA SLC29A3 LOC650293 GSTK1 G6PD TACC3 NLRX1 ACBD3 SENP3 KIF1C PINK1 FLII PADI1 MUC4 SPOCK2 CYP4F11 MAP2 LOC440895 ABHD4 COL4A4 JPH2 TSNAX SLC17A5
GUK1 CST6 TXNRD1 UGT1A6 GULP1 BPGM LZTS3 MEAK7 ADAM29 PCYT2 SRC PSG9 NCF2 VWA5A PLAAT2 PGRMC2 MYO1C LIMK1 MAPK3 PRSS22 PRPF8 CHKA ABHD11 WBP2 PLAAT4
TSPAN2 STYXL1 KRT7 NEU1 RNASE1 RNF167 VTCN1 DVL2 COL4A3 ALPP CLDN9 GFRA3 PDGFB NXPE4 TIMP2 MPO PICALM EPHX1 TRPV6 PLAAT3 KCNK15 PSG5 PLD2 CLIC5 GABRP
C1GALT1 TALDO1 PALLD ARHGEF5 ANXA9 MUC1 CPZ NSD2 ANKRD13C-DT PGAP6 BAIAP2

Low expression (100):
- NOL6 (nucleolar protein 6)
- DRG1 (developmentally regulated GTP binding protein 1)
- N4BP2L2-IT2 (N4BPL2 intronic transcript 2)
- TOMM20 (translocase of outer mitochondrial membrane 20)
- ADGRL1 (adhesion G protein-coupled receptor L1)
- ATP5F1A (ATP synthase F1 subunit alpha)
- HNRNPA0 (heterogeneous nuclear ribonucleoprotein A0)
- TBL1X (transducin beta like 1 X-linked)
- CHRNE (cholinergic receptor nicotinic epsilon subunit)
- GDAP1 (ganglioside induced differentiation associated protein 1)
- VN1R1 (vomeronasal 1 receptor 1)
- MKRN2 (makorin ring finger protein 2)
- ELN (elastin)
- SRPRB (SRP receptor subunit beta)
- KLF13 (KLF transcription factor 13)
- MMP25 (matrix metallopeptidase 25)
- PGAP1 (post-GPI attachment to proteins inositol deacylase 1)
- LINS1 (lines homolog 1)
- ABCC4 (ATP binding cassette subfamily C member 4 (PEL blood group))
- MED7 (mediator complex subunit 7)
- APBB3 (amyloid beta precursor protein binding family B member 3)
- NUDT2 (nudix hydrolase 2)
- NUS1P3 (NUS1 pseudogene 3)
- CCP110 (centriolar coiled-coil protein 110)
- NME1 (NME/NM23 nucleoside diphosphate kinase 1)
- TXNL1 (thioredoxin like 1)
- HTR2A (5-hydroxytryptamine receptor 2A)
- DMRT1 (doublesex and mab-3 related transcription factor 1)
- ATP5ME (ATP synthase membrane subunit e)
- RPL17 (ribosomal protein L17)
- NCAM2 (neural cell adhesion molecule 2)
- PLCXD1 (phosphatidylinositol specific phospholipase C X domain containing 1)
- RCBTB2 (RCC1 and BTB domain containing protein 2)
- SKIC8 (SKI8 subunit of superkiller complex)
- ADAMTSL3 (ADAMTS like 3)
- IER3IP1 (immediate early response 3 interacting protein 1)
- MYO19 (myosin XIX)
- IPO5 (importin 5)
- TRIP12 (thyroid hormone receptor interactor 12)
- LRP3 (LDL receptor related protein 3)
- NOP16 (NOP16 nucleolar protein)
- DCP1A (decapping mRNA 1A)
- ADH1B (alcohol dehydrogenase 1B (class I), beta polypeptide)
- ZSCAN5A (zinc finger and SCAN domain containing 5A)
- EIF3K (eukaryotic translation initiation factor 3 subunit K)
- CYP11B1 (cytochrome P450 family 11 subfamily B member 1)
- ZBED4 (zinc finger BED-type containing 4)
- HNRNPH1 (heterogeneous nuclear ribonucleoprotein H1)
- SMAD2 (SMAD family member 2)
- TBL1Y (transducin beta like 1 Y-linked)
- DYM (dymeclin)
- WWC3 (WWC family member 3)
- TOMM22 (translocase of outer mitochondrial membrane 22)
- FKTN (fukutin)
- PUS7L (pseudouridine synthase 7 like)
- PIK3R4 (phosphoinositide-3-kinase regulatory subunit 4)
- CD3G (CD3 gamma subunit of T-cell receptor complex)
- POM121 (POM121 transmembrane nucleoporin)
- PIGN (phosphatidylinositol glycan anchor biosynthesis class N)
- PIGG (phosphatidylinositol glycan anchor biosynthesis class G (EMM blood group))
- APC (APC regulator of Wnt signaling pathway)
- ZNF557 (zinc finger protein 557)
- RABEPK (Rab9 effector protein with kelch motifs)
- MRPS27 (mitochondrial ribosomal protein S27)
- ETFB (electron transfer flavoprotein subunit beta)
- LOC51145
- SLCO4A1 (solute carrier organic anion transporter family member 4A1)
- FOXN3 (forkhead box N3)
- ADGRV1 (adhesion G protein-coupled receptor V1)
- PLA2G1B (phospholipase A2 group IB)
- CNKSR2 (connector enhancer of kinase suppressor of Ras 2)
- LRAT (lecithin retinol acyltransferase)
- SLC2A9 (solute carrier family 2 member 9)
- ZNF24 (zinc finger protein 24)
- MTAP (methylthioadenosine phosphorylase)
- FETUB (fetuin B)
- MBD1 (methyl-CpG binding domain protein 1)
- ZNF175 (zinc finger protein 175)
- CXCL12 (C-X-C motif chemokine ligand 12)
- LARGE1 (LARGE xylosyl- and glucuronyltransferase 1)
- TRA2B (transformer 2 beta homolog)
- ATP10B (ATPase phospholipid transporting 10B (putative))
- RACK1 (receptor for activated C kinase 1)
- EEF1B2 (eukaryotic translation elongation factor 1 beta 2)
- MMP1 (matrix metallopeptidase 1)
- PTP4A3 (protein tyrosine phosphatase 4A3)
- ATP1B3 (ATPase Na+/K+ transporting subunit beta 3)
- NCBP2 (nuclear cap binding protein subunit 2)
- ZNF266 (zinc finger protein 266)
- CD1E (CD1e molecule)
- ARHGEF9 (Cdc42 guanine nucleotide exchange factor 9)
- H2AC14 (H2A clustered histone 14)
- PPP5C (protein phosphatase 5 catalytic subunit)
- GALNT10 (polypeptide N-acetylgalactosaminyltransferase 10)
- OXSM (3-oxoacyl-ACP synthase, mitochondrial)
- PRPF38B (pre-mRNA processing factor 38B)
- TTTY2 (testis expressed transcript, Y-linked 2)
- CDC23 (cell division cycle 23)
- R3HDM1 (R3H domain containing 1)
- P2RY11 (purinergic receptor P2Y11)
